GO0033205 cell cycle cytokinesis
Mus musculus, miEAA, miRWalk GO mature

microRNAs (5):
mmu-miR-136-5p, mmu-miR-19b-3p, mmu-miR-223-3p, mmu-miR-301b-3p, mmu-miR-362-5p
